# nervous system disease

Organism: Saccharomyces cerevisiae S288C
Source: Alliance of Genome Resources disease annotations
Further genes annotated only to more specific terms: 1612
Evidence codes: IEA electronic annotation; IMP mutant phenotype; ISS sequence or structural similarity

A disease of anatomical entity that is located in the central nervous system or located in the peripheral nervous system.

Associated genes (16):
- PRS3 (ribose phosphate diphosphokinase subunit PRS3): implicated via orthology, IEA based on PRPS1 (Hsa)
- ATG7 (Atg7p): implicated, IMP PMID:34161705; ISS based on ATG7 (Hsa) PMID:34161705
- YLR001C (uncharacterized protein): marker via orthology, IEA based on Postn (Rno)
- GPH1 (glycogen phosphorylase): marker via orthology, IEA based on Pygm (Rno)
- JHD2 (histone demethylase): implicated via orthology, IEA based on KDM5C (Hsa)
- PRS2 (ribose phosphate diphosphokinase subunit PRS2): implicated via orthology, IEA based on PRPS1 (Hsa)
- PRS4 (ribose phosphate diphosphokinase subunit PRS4): implicated via orthology, IEA based on PRPS1 (Hsa)
- PAC1 (Pac1p): implicated via orthology, IEA based on PAFAH1B1 (Hsa)
- BOR1 (Bor1p): implicated via orthology, IEA based on SLC4A10 (Hsa)
- SPS1 (putative serine/threonine protein kinase SPS1): implicated, IMP PMID:37722301; ISS based on STRADA (Hsa) PMID:37722301
- PRO2 (glutamate-5-semialdehyde dehydrogenase): implicated via orthology, IEA based on ALDH18A1 (Hsa)
- GLC3 (1,4-alpha-glucan branching enzyme): implicated via orthology, IEA based on GBE1 (Hsa)
- MRE11 (MRX complex nuclease subunit): implicated via orthology, IEA based on MRE11 (Hsa)
- DYN1 (dynein heavy chain): implicated via orthology, IEA based on Dhc64C (Dme)
- PTP3 (tyrosine protein phosphatase PTP3): marker via orthology, IEA based on Ptprz1 (Rno)
- YVC1 (Yvc1p): implicated via orthology, IEA based on Trpv1 (Rno)

Identifier: DOID:863
Synonyms: nervous system diseases; nervous system disorder; nervous system disorders; neurological disorder; neurological disorders; neurologic disorder
Parent terms: is a disease of anatomical entity
Child terms with annotated genes: sensory system disease (723); intestinal pseudo-obstruction (7); neurodegenerative disease (636); congenital nervous system abnormality (106); central nervous system disease (1367); toxic encephalopathy (30); autoimmune disease of the nervous system (29); peripheral nervous system disease (446); Neurocutaneous Syndromes (25); Neurologic Manifestations (1054); Chronobiology Disorders (4); Nervous System Trauma (7); Nervous System Malformations (149); Nervous System Neoplasms (130)
